# Regulatory T(Treg) cell, Brain, Glioma

Organism: Homo sapiens
Source: CellMarker 2.0
Tissue: Brain
Condition: Glioma

Marker genes (6):
- TGFβ: experiment (PMID 34267752)
- PDCD1 (programmed cell death 1): reported as PD1; experiment (PMID 30613962)
- STAT5B (signal transducer and activator of transcription 5B): experiment (PMID 34267752)
- CCR8 (C-C motif chemokine receptor 8): experiment (PMID 34267752)
- FOXP3 (forkhead box P3): experiment (PMID 34267752)
- TGFB1 (transforming growth factor beta 1): experiment (PMID 34267752)

Cell Ontology: CL:0000815
Papers: Immunogenomic analysis reveals LGALS1 contributes to the immune heterogeneity and immunosuppression in glioma. International journal of cancer 2019 (PMID 30613962) | EVA1C Is a Potential Prognostic Biomarker and Correlated With Immune Infiltration Levels in WHO Grade II/III Glioma. Frontiers in immunology 2021 (PMID 34267752)
